Organism: Homo sapiens
Source: Probes & Drugs

Targets (8):
- HTT (huntingtin): biochemical pActivity 5.35
- NR2F2 (nuclear receptor subfamily 2 group F member 2): cellular pActivity 5.03
- RORC (RAR related orphan receptor C): biochemical pActivity 5.0
- LMNA (lamin A/C): biochemical pActivity 5.05
- EGFR (epidermal growth factor receptor): biochemical pActivity 6.49; cellular pActivity 6.5
- TSHR (thyroid stimulating hormone receptor): biochemical pActivity 5.4
- GALR3 (galanin receptor 3): cellular pActivity 5.76
- MAPK1 (mitogen-activated protein kinase 1): biochemical pActivity 4.6

Compound: PD184108
